Transcription factor: ZNF701 (zinc finger protein 701)
Species: Homo sapiens
Database: ChEA3 tissue library, heart
Content: genes co-expressed with the factor in samples of this tissue

Co-expressed genes (300):
WRN, MTERF1, USP3, EDRF1, ZBTB35, NOL10, WDR89, MED6, ZNF778, ANKEF1, STXBP4, KIF27, SUZ12P1, CREB1, LRRC37B, ZNF761, ZC3H12B, CSNK1G1, ZNF273, ALG10, CDC14A, CCDC148, NBPF1, CEP152, ACVR2A,
EAF1, ZNF28, RP11-15H20.8, ZNF845, SGO1, ZNF625, LRRC37BP1, ZNF549, HSPA14, DET1, ZNF876P, DONSON, SMAD1, BMS1, CHMP1B2P, SETMAR, ZNF154, ZNF322, RBM4B, ALOX12P2, GTF2IP7, CENPN, OBI1, TCTN2, PRR4,
RP11-646I6.3, PARG, ZNF286B, TMEM260, ZKSCAN7, FAM149B1, CFAP92, DYNAP, IFT38, DCP1A, CLUHP3, PRIM2, SIAH1, NFATC3, TAF1A, DHX57, LRRC8B, GPATCH2L, CECR7, LINC00680, C21orf91, DTWD1, ZNF816, RP11-226E21.4, ERCC8,
TULP4, GANC, ZNF718, ZNF140, C5orf34, RP11-1023L17.1, RAB40A, RP11-113C12.4, GNPNAT1, SPATA17, TAOK1, HDX, CSNK2A1, CTTNBP2NL, NBPF12, HAUS2, RCAN3, AC007875.2, POLR1HASP, HLA-L, PCGF3, LL22NC03-80A10.6, MAL2, METTL6, MYB,
ZNF232, SUGT1, SLC35F4, SLC13A4, CCDC18, PARGP1, ZNF525, CCDC150P1, MCPH1, BRI3BP, ATP6AP1L, CA5B, CHRNA5, ZSCAN32, ZNF433, ZNF19, MACC1, NBPF3, ALG14, NSUN3, ZNF518A, SYT16, ELOA, HSD17B2, GLUD2,
ZNF267, RP3-449O17.1, CASP8AP2, FAR2, RP11-308D16.2, RCL1, CHST6, STAM, KNOP1, LRRC37A9P, RSRC1, SHQ1, LRRC37A17P, RNF32, USP6NL, ZC3H10, ROCK1, CFAP44, CTD-2116N17.1, FAM86B1, RP11-1277A3.2, ZNF256, STX17, RAD52, FUT4,
TMC7, DNAAF4, TPTE2P2, GTF2IP12, IFT70B, PHLPP2, KCTD14, SLC71A3P, PDP2, MRPS31P5, POLR1E, RNF2, KHDRBS2, RIPK4, APOBEC3F, BPHL, OR7E12P, C12orf60, ZNF490, PPFIA1, AMZ1, AC156455.2, ZFAT, IQCH, EIF4ENIF1,
TNFRSF13C, AC007040.11, PRPF18, SHISAL2A, SENP8, EXO5, SLITRK5, KIAA2012, JRK, KCNB1, PRICKLE2, DFFB, COCH, EFCAB3, CCDC171, BTBD3, AP000350.6, XX-CR54.1, OAZ3, RP1-283E3.4, DUSP18, UBE2Q2P2, TMF1, ZKSCAN2, ZNF578,
RPP38, ZNF773, CFAP91, ZCCHC7, FRG1HP, BMS1P17, PDXDC1, GLYATL1, FBXW8, ERVK3-1, XYLB, HMGN2P46, VDAC1P8, IQANK1, CFL1P1, FABP7, NKAPP1, RP1-274L7.4, TRIM17, GRM3, DGCR5, TTC5, ZNF600, ZNF550, SMIM8,
RP11-345P4.6, ZNF519, DTNB, ATP6V0D2, FAM135B, SLC30A5, FCRL3, SNX18P3, FAM91A1, EBPL, RP11-465B22.3, TAC4, BMS1P4, BMS1P1, THAP9, GPN1, CIBAR1, RP11-252A24.2, ZRANB1, LRRC74BNL, FAM186A, SLX4, ARMCX4, EIF2AK3, PDPR,
KCNJ13, RP11-174O3.3, SAXO2, CDYL2, ANKRD18CP, UBXN8, ARHGEF38, ZNF442, RP11-467J12.4, SMG1P6, DNAAF1, PFN1P2, RP5-1021I20.4, RP11-303G3.6, BMS1P2, GUSBP2, ASXL3, THUMPD3, TPTEP1, RP11-815J4.6, ZNF462, STX6, API5, MCM9, FAM86B3P,
NANP, MRPS31P4, PDPK1, AC092835.2, BEST4, ZNF225, FAM227A, ODF2, SPECC1L-ADORA2A, INSL6, CCT6A3P, ZNF137P, TPH1, ZNF337, GEMIN6, NVL, GUSBP1, ABRAXAS1, SPDYE5, RP11-113D6.10, CCDC200, SLC24A4, HLA-DPB2, ARHGAP11B, C1QTNF3-AMACR
